GO term: regulation of DNA-templated DNA replication
Species: Canis lupus familiaris
Database: Gene Ontology annotations
Description: Any process that modulates the rate, frequency, or extent of DNA-templated DNA replication, the process in which new strands of DNA are synthesized.
Identifier: GO:0090329
Synonyms: regulation of DNA-dependent DNA replication
Parent terms: is a regulation of DNA replication
Regulates: regulates DNA-templated DNA replication
Child terms with annotated genes: regulation of DNA-templated DNA replication initiation (7); regulation of DNA endoreduplication (3); regulation of nuclear cell cycle DNA replication (7); regulation of mitochondrial DNA replication (4); negative regulation of DNA-templated DNA replication (6); positive regulation of DNA-templated DNA replication (8)
Aspect: biological process
Evidence codes: IEA electronic annotation

Genes annotated directly (1):
- CDT1 (chromatin licensing and DNA replication factor 1): involved in, IEA

Further genes annotated to more specific terms (22):
- A0A8I3N6F7
- CDC7 (cell division cycle 7)
- DACH1 (dachshund family transcription factor 1)
- DBF4B (DBF4B-CDC7 kinase regulatory subunit)
- DYNLL1 (dynein light chain LC8-type 1)
- E2F7 (E2F transcription factor 7)
- E2F8 (E2F transcription factor 8)
- ENDOG (endonuclease G)
- FBXO5 (F-box protein 5)
- GMNC (geminin coiled-coil domain containing)
- GMNN (geminin DNA replication inhibitor)
- INO80 (INO80 complex ATPase subunit)
- KAT7 (lysine acetyltransferase 7)
- LIG3 (DNA ligase 3)
- MCIDAS (multiciliate differentiation and DNA synthesis associated cell cycle protein)
- METTL4 (methyltransferase 4, N6-adenosine)
- NUGGC (nuclear GTPase, germinal center associated)
- SSBP1 (single stranded DNA binding protein 1)
- TICRR (TOPBP1 interacting checkpoint and replication regulator)
- TIMELESS (timeless circadian regulator)
- TIPIN (TIMELESS interacting protein)
- WRNIP1 (WRN helicase interacting protein 1)
